MIR200A (Homo sapiens): relations recorded in curated interaction databases

MIR200A interacts with ADARB1 (BioGRID) [PMID 28431233]; APOBEC3B (BioGRID) [PMID 28431233]; ATF1 (BioGRID) [PMID 28431233]; C1QBP (BioGRID) [PMID 28431233]; DARS1 (BioGRID) [PMID 28431233]; DDX1 (BioGRID) [PMID 28431233]; DDX21 (BioGRID) [PMID 28431233]; DDX3X (BioGRID) [PMID 28431233]; DHX36 (BioGRID) [PMID 28431233]; EDC4 (BioGRID) [PMID 28431233]; EIF2AK2 (BioGRID) [PMID 28431233]; EPRS1 (BioGRID) [PMID 28431233]; ERAL1 (BioGRID) [PMID 28431233]; ESRP1 (BioGRID) [PMID 28431233]; FAM98A (BioGRID) [PMID 28431233]; FUS (BioGRID) [PMID 28431233]; G3BP2 (BioGRID) [PMID 28431233]; HNRNPA0 (BioGRID) [PMID 28431233]; HNRNPA1 (BioGRID) [PMID 28431233]; HNRNPA2B1 (BioGRID) [PMID 28431233]; HNRNPA3 (BioGRID) [PMID 28431233]; HNRNPF (BioGRID) [PMID 28431233]; HNRNPH1 (BioGRID) [PMID 28431233]; HNRNPH2 (BioGRID) [PMID 28431233]; HNRNPH3 (BioGRID) [PMID 28431233].
MIR200A interacts with HNRNPK (BioGRID) [PMID 28431233]; HNRNPL (BioGRID) [PMID 28431233]; HNRNPM (BioGRID) [PMID 28431233]; HNRNPR (BioGRID) [PMID 28431233]; IARS1 (BioGRID) [PMID 28431233]; IGF2BP1 (BioGRID) [PMID 28431233]; IGF2BP2 (BioGRID) [PMID 28431233]; IGF2BP3 (BioGRID) [PMID 28431233]; KARS1 (BioGRID) [PMID 28431233]; KNOP1 (BioGRID) [PMID 28431233]; LARP7 (BioGRID) [PMID 28431233]; LARS1 (BioGRID) [PMID 28431233]; LIN28A (BioGRID) [PMID 28431233]; LIN28B (BioGRID) [PMID 28431233]; LRPPRC (BioGRID) [PMID 28431233]; MARS1 (BioGRID) [PMID 28431233]; MATR3 (BioGRID) [PMID 28431233]; MSI2 (BioGRID) [PMID 28431233]; MYEF2 (BioGRID) [PMID 28431233]; NONO (BioGRID) [PMID 28431233]; PDCD11 (BioGRID) [PMID 28431233]; PRMT1 (BioGRID) [PMID 28431233]; PTBP1 (BioGRID) [PMID 28431233]; PTBP3 (BioGRID) [PMID 28431233]; PUF60 (BioGRID) [PMID 28431233].
MIR200A interacts with PUM1 (BioGRID) [PMID 28431233]; QARS1 (BioGRID) [PMID 28431233]; QKI (BioGRID) [PMID 28431233]; RARS1 (BioGRID) [PMID 28431233]; RBFOX2 (BioGRID) [PMID 28431233]; RBM14 (BioGRID) [PMID 28431233]; RBM14-RBM4 (BioGRID) [PMID 28431233]; RBM4 (BioGRID) [PMID 28431233]; RBM45 (BioGRID) [PMID 28431233]; RTCA (BioGRID) [PMID 28431233]; RTCB (BioGRID) [PMID 28431233]; SF3A3 (BioGRID) [PMID 28431233]; SF3B1 (BioGRID) [PMID 28431233]; SF3B2 (BioGRID) [PMID 28431233]; SF3B3 (BioGRID) [PMID 28431233]; SF3B4 (BioGRID) [PMID 28431233]; SFPQ (BioGRID) [PMID 28431233]; SPOUT1 (BioGRID) [PMID 28431233]; STRBP (BioGRID) [PMID 28431233]; SYNCRIP (BioGRID) [PMID 28431233]; TAF15 (BioGRID) [PMID 28431233]; TRA2B (BioGRID) [PMID 28431233]; UPF1 (BioGRID) [PMID 28431233]; UTP20 (BioGRID) [PMID 28431233]; YBX1 (BioGRID) [PMID 28431233].
MIR200A interacts with YBX2 (BioGRID) [PMID 28431233]; YBX3 (BioGRID) [PMID 28431233]; ZNF346 (BioGRID) [PMID 28431233].